Organism: Homo sapiens
Source: ChEA3 tissue library, breast
Content: genes co-expressed with the factor in samples of this tissue

Co-expressed genes (300):
FBXL19, SAMD1, FBRSL1, POLD1, RPUSD1, CSNK1G2, CARM1, WIZ, ZNF598, STK11, DGKZ, ZNF777, SMARCA4, TAF6, FZR1, INTS1, SCAF1, PTBP1, BTBD2, ZNF865, SF3A2, ZNF282, MEX3D, POLRMT, B4GALT2,
CAPN15, HSF1, STK25, SNAPC4, MTA1, NACC1, RAI1, AGAP3, CTU2, ERF, SCRIB, GATAD2A, PWWP2B, TTLL12, SLC52A2, NELFB, CEP170B, PFKL, RAVER1, ZNF787, STRN4, TMEM250, DAZAP1, TMEM161A, PIK3R2,
TTYH3, PCNX3, DUS1L, CTXN1, YDJC, VARS1, THOP1, CTBP1, LRFN4, CHERP, TBC1D10B, PRRC2A, KLC2, MBD3, RNF44, SLC19A1, PIAS4, SH3GL1, TRIP6, BOP1, MAP3K11, NOC2L, MAZ, MOGS, ZNF628,
NCLN, EHMT2, PAK4, SPINDOC, SSBP4, RNF126, TRABD, FBXO46, AP3D1, WDR18, PKMYT1, ZBTB45, IRF2BP1, LRP3, ZNF316, ZNF205, ZNF668, TBL3, ATAD3A, ZC3H3, PHRF1, TNPO2, DHX37, NUP62, DVL1,
LZTS2, SLC4A2, LRRC45, CPTP, FNDC10, FBXW5, GNB2, U2AF2, FKBP8, SLC25A10, ATN1, REPIN1, RABL6, MTSS2, NSMF, ADISSP, PELP1, SMPD4, TSC22D4, SH2B2, NCOR2, XRCC3, EDC4, INPP5E, ABHD17A,
IMPDH1, FAAP100, CDH24, DCAF15, SH3BP1, PRKCSH, CCAR2, PTPN23, SCAP, ARHGDIA, DHX34, TAB1, TBC1D9B, MGAT4B, PLEKHM2, FASTK, FAM53B, CENPB, CSK, SLC25A1, ZMIZ2, GIT1, MEX3A, CLN6, FIZ1,
MEN1, ZC3H4, GPS1, SBNO2, MYPOP, ZNF768, PRR7, SLC2A4RG, SLC75A1, PACS2, DOHH, CEP131, EPN1, ZNF837, TOP3B, TRAP1, NOC4L, ENTREP3, TMEM259, DOT1L, RPS6KA4, PRR12, HMG20B, TRIM28, RHOT2,
SLC25A22, HGS, AGRN, MLST8, SIRT6, HCFC1, CDC42EP1, PPAN-P2RY11, RECQL4, VPS51, PPP2R1A, INPPL1, FPGS, SEPTIN9, TRMT2A, MED16, SPATA2L, MAP2K7, SIX5, PIP5K1C, TELO2, UBALD1, PTOV1, MIIP, TNRC18,
GSK3A, CPSF1, DDX49, FOXP4, GRK2, PKP3, FAM89B, DDX54, CHPF, MED25, CAMSAP3, CHTF18, GPSM1, KHSRP, KRABD3, CIC, AP5B1, IRAK1, LONP1, GPAA1, CABIN1, GNA11, WDR24, ZNF213, SLC33A2,
MIF, PKD1P1, FRMD8, PPRC1, FAM234A, ATP13A1, C8orf82, MAP1S, PPP6R1, ZNF710, HIRA, SHKBP1, LRCH4, OGFR, FGD1, CIZ1, FBXL14, RTN4R, B4GALNT4, LMF2, MAP2K2, E2F4, PACSIN3, LMNB2, TRMT61A,
DGKQ, SLC38A10, NT5DC2, CLPTM1, ARMC6, TAF6L, PPP1R9B, AKT1S1, TNK2, ACTN4, SMG5, NEURL4, PGAP6, SARS2, RNF31, EEFSEC, ABHD16B, PPP1R26, SRF, PTMS, DDX41, PPP1R16A, PUF60, MLF2, CAPN10,
TYK2, PYCR1, EPHB4, KMT2B, PLCB3, DGCR2, MIDN, LEMD2, RBM38, ATP13A2, GTPBP6, MRPL4, RAB11FIP3, SUPT5H, GLIS2, RAB40C, ADAT3, AP1B1, PEX10, NR2F6, GIPC1, WNK2, ADGRL1, ASCC2, BSG

Transcription factor: TCF3 (transcription factor 3)
